Organism: Mus musculus
Source: Enrichr library MGI Mammalian Phenotype 2017
Set type: genes associated with a phenotype

Genes (46):
- Per1 (period circadian clock 1)
- Cstb (cystatin B)
- Cntnap2 (contactin associated protein-like 2)
- Ryr2 (ryanodine receptor 2, cardiac)
- Mecp2 (methyl CpG binding protein 2)
- Chrm3 (cholinergic receptor, muscarinic 3, cardiac)
- Dnm1 (dynamin 1)
- Neurod1 (neurogenic differentiation 1)
- Nalcn (sodium leak channel, non-selective)
- Cacna2d2 (calcium channel, voltage-dependent, alpha 2/delta subunit 2)
- Nos2 (nitric oxide synthase 2, inducible)
- Scn1a (sodium channel, voltage-gated, type I, alpha)
- Arx (aristaless related homeobox)
- Gad1 (glutamate decarboxylase 1)
- Sstr1 (somatostatin receptor 1)
- Npas2 (neuronal PAS domain protein 2)
- Gabrg2 (gamma-aminobutyric acid type A receptor, subunit gamma 2)
- Kcnc2 (potassium voltage gated channel, Shaw-related subfamily, member 2)
- Trpm2 (transient receptor potential cation channel, subfamily M, member 2)
- Elfn1 (leucine rich repeat and fibronectin type III, extracellular 1)
- Foxo6 (forkhead box O6)
- Epm2a (epilepsy, progressive myoclonic epilepsy, type 2 gene alpha)
- Nos1 (nitric oxide synthase 1, neuronal)
- Bsn (bassoon)
- Rai1 (retinoic acid induced 1)
- Elavl3 (ELAV like RNA binding protein 3)
- Snap91 (synaptosomal-associated protein 91)
- Ube3a (ubiquitin protein ligase E3A)
- Gjd2 (gap junction protein, delta 2)
- Sik3 (SIK family kinase 3)
- Per3 (period circadian clock 3)
- Slc2a3 (solute carrier family 2 (facilitated glucose transporter), member 3)
- Gabbr2 (gamma-aminobutyric acid type B receptor subunit 2)
- Slc17a8 (solute carrier family 17 (sodium-dependent inorganic phosphate cotransporter), member 8)
- Ap3d1 (adaptor-related protein complex 3, delta 1 subunit)
- Cacng2 (calcium channel, voltage-dependent, gamma subunit 2)
- Scn1b (sodium channel, voltage-gated, type I, beta)
- Cacna1a (calcium channel, voltage-dependent, P/Q type, alpha 1A subunit)
- Cacnb4 (calcium channel, voltage-dependent, beta 4 subunit)
- Scn10a (sodium channel, voltage-gated, type X, alpha)
- Senp2 (SUMO/sentrin specific peptidase 2)
- Kcna2 (potassium voltage-gated channel, shaker-related subfamily, member 2)
- S1pr2 (sphingosine-1-phosphate receptor 2)
- Chrna4 (cholinergic receptor, nicotinic, alpha polypeptide 4)
- Lgi1 (leucine-rich repeat LGI family, member 1)
- Sstr2 (somatostatin receptor 2)

Gene list: MP:0004994 abnormal brain wave pattern
